Organism: Mus musculus
Source: Enrichr library Allen Brain Atlas
Set type: genes expressed above or below the brain average in a brain structure
Resource: http://www.brain-map.org/

Up-regulated or higher (552):
Clcn5, Arid1b, Insig1, Dcdc5, Glb1, Dcc, Pappa, Ptov1, Rpl12, Otp, Odf4, Asl, Marchf8, Dennd5a, Ptcra, Gpc3, Tmlhe, Or4n5, Unc5b, Gpc5, NAT6, Acly, Asnsd1, Or1l8, Ptpru,
Col11a1, Lrrc47, Twist2, Ubl3, Zfp628, Pcdhb6, Chrna2, Lin9, Bbs4, P4ha2, Tada2b, Dbx1, Ankrd24, Uspl1, Nsfl1c, Slc39a11, Slc12a7, Cd180, Fam53a, Tjap1, Gcc1, Gadd45gip1, P2rx5, Cdhr2, Sdad1,
Tnfsf8, Gprc5c, Atad3a, Cmklr1, S100a10, Il33, Tyrp1, Il20ra, Fam169a, Tubgcp3, Serpinb7, Lims1, Smtnl2, Tfap2d, Pals1, Pbx3, Dap3, Casp9, Rnmt, Ptger4, Thada, Nmral1, Vsx2, Slc6a3, Psat1,
Amigo3, Teddm1a, Agtr2, Pax7, Tuba1a, Pcsk4, Mtmr1, Ntrk1, Idh1, Zcchc17, Gstm2, Slc6a1, ZNF384, Sanbr, Pygm, Prmt2, Galc, Arl10, Sergef, Ca13, Ntn1, Fgfr4, Vegfb, Pgrmc2, Fam184a,
Zbtb2, Pank2, Mobp, Prodh2, Aurka, Krtcap2, Pax3, Ptger2, Pafah1b3, Serpina5, Rhoc, Ncam1, Nsun4, Ak8, Slc25a13, Tmem209, Dusp10, Hapln2, Ccdc138, Tmem89, Isca2, Pdilt, Ppm1n, Psma6, Pcdhga2,
Mrpl35, Ctbp2, Pcdhb5, Csta1, Fitm1, Arhgdig, Sh2d1a, Dnlz, Cntn4, Vhl, Adora3, Fasl, Cygb, Adam7, Arhgap6, Slc37a2, Nme1, Tff3, Alpk3, Tmem53, Foxa1, Gp1bb, Ywhaq, Fan1, Cpxm1,
Crebzf, Brd1, Etfa, Plau, Gigyf1, Cyth2, Pkp4, Copa, Ccnh, Apba1, Tm2d3, Lctl, Syt9, Zw10, C9ORF85, Adh4, Dpyd, Oprm1, Bbs1, Actbl2, Ankrd34a, Zmpste24, Nr1h4, Rnf111, Nol7,
Dsg3, Gins1, Zfp622, Il17d, Sack1d, Chrna1, Ppp1r3d, Gpr37, Zfhx4, Chaf1b, Reg3a, H2bc7, Castor2, Slc10a2, Galm, Tns1, Ctnna3, Xrra1, Clnk, Sfn, Cryba2, Acp6, Prkn, Lmx1b, Lamp3,
Trpm7, Gjb1, Srfbp1, Psmb2, Amtn, Nup37, Ibsp, Sdc2, Spag4, Tmco1, Optn, Rs1, Rps28, Rassf8, Arrdc3, Mgat4c, Slco3a1, Rasgrp3, Mrap2, Znhit2, Ywhaz, Snapc5, Cacng4, Mvd, Nhlh1,
Cdh8, Sufu, Calcr, Glra2, C2ORF72, Msl3, Ifit1, Aldh1l1, Arhgef6, Elovl5, Ntsr1, Pak1ip1, Snx33, Hdac6, Clec5a, Ntf3, Stx3, Xrcc3, Ttc34, Vapb, Klf2, Trim66, Maoa, Gch1, Ccdc89,
Tc2n, Tacr3, Irx2, Crip3, Omp, Itgad, Plb1, Pkd2l1, Prkra, Sdhaf3, Hpf1, Tshz2, Usp39, Foxd4, Steap4, Cpa5, Rigi, Pnoc, Maged2, Rit2, Apoc2, Fam47c, Krt84, Nanog, Stard10,
Plod2, Chrm5, Tespa1, Slc30a9, Sdf2, Slc25a42, Tnfsf13, Tarm1, Tm4sf20, Klhdc10, Ovgp1, Lhx5, Icmt, Pdlim2, Usp18, Tfcp2, Prr18, Usp54, ZNF169, Snrpd2, Gpr141, Htr2b, C14ORF119, Prpsap1, Tgfbr1,
Gorasp2, Fgd5, Zfp689, Cd83, Krt4, Mrpl19, Dtna, Dll1, Pdcd1, Lrrc3b, Cebpg, Fa2h, Aldh1a1, Slc10a4, Tbcd, Ddx3x, TSSK1B, Cox18, Slc22a3, Agmo, Dcst1, Arhgef15, Dnm1l, Mrpl22, Tmtc3,
Hlx, Gzmk, Spg7, Nxph4, Cd70, Myl2, Slc36a1, Dnajc27, Ankrd6, Msh6, Mafk, Rac2, Rfx7, Prss42, Ltn1, Bbs5, Adipor2, Ssr1, Crb1, Cdc6, Asb1, Aldh1a3, Ap3b1, Pigt, Tmem192,
Gpr75, Lyrm4, Cxcl2, Lcn9, Disp1, Rimklb, Snx6, En1, Cfi, Ddb2, MMP23B, Uap1l1, Fth1, Or4q3, Mindy1, Camp, Tph2, Kif13b, Lpcat1, Pcdhac1, Bard1, Cryba4, OR2T8, Aknad1, Rbpms2,
Ube3a, Tmem154, Aldh5a1, Edem1, Anln, Psme1, Slc6a4, Phb1, Mrgprd, Mrpl54, Tmc1, Dnajc25, Setd4, Gjc3, Chrna5, Pax5, Zfp846, En2, Cacybp, Pex13, Gng2, Pdgfrl, Corin, Coq7, Rgn,
Cdh23, Sack1h, C14ORF93, Scrn1, Mccc1, Galnt4, Myom3, Lonp2, Tonsl, Uck1, Slc23a3, Stk33, Nemp1, Fbn1, Nudt21, Gata5, Tcerg1, Abat, Lpar1, Prr5l, Cr2, Zcchc12, Mier1, Dand5, Trappc5,
Tmcc3, Scarb1, Xbp1, Cabp4, Oprd1, Agr3, LOC102288414, Tshr, Sh2d7, Mastl, Tm9sf4, Cd69, Atoh1, Noc3l, Cklf, Traf3, Palm3, Cstb, Slco2a1, Gls, Klf6, Ddc, Podxl2, Trim47, Ampd3,
Rbl2, Ccdc18, S100a16, Adss1, Hcrtr1, Lypd6, Ppp2r2b, Ccdc120, Sorcs1, Gmps, Atp8b1, Etfb, Slc17a8, Snrpd3, Ptbp2, Lin7c, Mrm1, Cyp2s1, Tac1, Sst, Haus6, Ropn1l, Maob, Il27ra, Egfl8,
Rcan3, Mapk1ip1l, Cds2, Rnf222, Fmnl3, Crybg2, Eif2b3, Setdb1, Vav2, Rad51c, Dph2, Ccl28, Notch4, Irx4, Vipr2, Apcs, Mospd2, Pde1c, Dock7, Rragb, Egflam, Kcnh8, Elovl1, Traf5, Slc2a9,
Sptlc3, Mab21l1, Dynlt2b, Gfral, Rassf1, Ugt8a, Pdzrn4, Grb10, Glrx5, Lrrc34, Rfxank, Ralyl, Daam2, Tektl1, Asb5, Dpysl5, Ndufa2, Ldhd, Cog5, Akr1b1, Xcl1, Ccdc158, Pgghg, Lad1, Psmg1,
Galntl5, Slfnl1, Abhd10, Sec24a, Rnf152, Paqr5, Dapk3, Apln, Sntb1, Cbln4, Glra3, Elovl6, Hps1, Lancl3, Plin3, Cnr2, Colgalt1, Zfpm2, Trim14, Phox2a, Spa17, Slc18a2, Ebf1, Fam8a1, Dennd3,
Pycr2, Htr1a

Down-regulated or lower (568):
Fbxo6 Cdhr5 Tcap Ercc8 Sspn Hs3st3a1 Neurod2 Cd14 Thbs1 Il18rap Klhl25 Rfc4 Ca7 Mfap4 Tnfsf15 Hspg2 Lrrc2 GZMH Ccdc148 Arfip1 Heatr6 Oas2 Hycc1 Tmem215 Fcrl5
Hhipl1 Uba1 Tert Ppp1r3g U2af2 Iqck LOC728763 Morn5 Sost Stox1 Nol9 Sdf2l1 Rsf1 Qrfp Golga4 Gk5 Eif4ebp1 F10 Ifrd1 ZNF14 Atxn3 Wwc2 Tmem220 Cwc27 Krtap15-1
Tmem37 Riiad1 Me2 Zdhhc18 Jmjd8 Nck1 R3hdml Gprasp3 Ercc3 Pnp Parp9 SERPINA1 C9ORF78 Or51a7 Guca2a Ugt2a3 Pcdhgb2 Tdrd6 Yipf7 Vwc2 Evx2 Habp2 Cyb5d2 Krt25 Unc13d
Mrgprx2 C1ORF112 Pkd1l3 Apoh Add3 Adad2 Scgb1a1 Hoxb3 Awat1 Csf3 C3ORF62 C16ORF72 C9ORF152 Cdk1 Slk Tnfrsf1a Zfp287 OR7C2 Plcb2 Polr1f Pi4k2b Tbl3 Zbtb37 Dusp29 Plec
Trim65 Zfp775 Pxk Smc6 Heyl Slc30a1 Ccnd3 Nsd1 Calhm4 Nat14 Neurl3 Or10c1 Rfx2 Prelid2 Taar2 Arl9 Antxrl Egln3 Gnrhr Yipf4 Steap3 Hoxc10 Gpx6 Papolb Bcdin3d
Pbx1 Hdc LOC100129520 Phf5a C17ORF67 Myh13 Krtdap Ccdc154 Prr11 Lyg2 Tssk3 Serpinb2 Hk3 Hal Treh Rtl3 Ppp1r3a Arhgap10 Slc4a11 Iqcg Them5 Ddx46 Stil Or6f1 Rem2
Lox Mybpc2 Acot12 Hnrnpa2b1 Erlec1 Obscn Sycp1 Mgst1 Mstn Krt8 Oc90 C11ORF96 C8ORF74 Naglu Orc5 Mmp27 C2ORF73 Pdlim4 Sil1 Cdc42se1 Lrriq4 Otub2 Cenpi Dmrt2 Cyp7b1
Thoc2 Plpp2 Ly6g5c Guca1b Slc50a1 Nipal1 Ms4a2 Tssk2 Islr Rasa3 Slc33a2 Gnrh1 Cpn1 Bcl2l11 Slc16a7 Cdc45 Prdx6 Hrh3 Tomm40 Taf1c LTO1 Hsd3b2 Npl Haus7 Itgb3bp
Gpr183 Cryz Sp2 Pla2r1 TAS2R10 Sdc4 Acap1 Cfd Mpg Rspo2 Wbp2nl Trpm8 Inpp5d Il1a Arid3a Trp53rkb Xpo5 Ccdc92 Pou1f1 Klf8 Rev1 Rbm12 Unc5c Phtf1 Ap4s1
Rbp1 Sftpa1 Esrp1 Thbs2 Ccdc9 Noc4l Zdhhc12 Glb1l3 Clhc1 C2cd4a Lpp Gfi1 Tmem17 Fbxo43 Fgf9 Slc22a12 Saxo2 Mcee Tsga13 Ripk1 Slc39a8 Tcp1 Usp15 Tecpr1 Etv1
Dhx33 Retsat C1qtnf5 Insrr Apof Mrps18c Itprid1 Hnf4a Pdc Spp2 Tmem164 Sec16b Slc6a14 Faf1 Smpx Mtmr2 Vegfc Mgam Aqr Tex13b Tmem181a Tgm4 C5ORF47 C7ORF49 Il18
Myl12b Pwp1 Plpp5 Axin2 Ccdc33 Acvr1c Esrp2 C3 Pf4 Retn Sh3tc1 Igsf6 Scamp2 Gpn2 Duoxa2 Guca1a Marchf1 Scarf1 OR8H1 Rab40b Ttc22 C9ORF173 Pudp Zfp507 Hlf
Scube1 Lyg1 Por Il24 Zbtb24 Tnfrsf8 Ccrl2 Rnase10 Ptgr1 Clrn1 Ankrd22 Mccc2 Or52j3 Nxnl1 Adamdec1 Rbmx2 Mettl22 Hpgds Trib3 Uhrf2 Ppp1r42 Pip Zkscan17 Cldn6 Pcdh8
Serpinb9 Nkg7 Stoml3 Satl1 UGT1A4 Ccr5 Dusp2 Tbx19 Ccdc12 Spag8 Crb2 Gbp4 Adamts15 Gcnt3 Kif6 Cstf2t Il31ra Bdh2 Pebp4 Ccdc122 Mmp2 Cdh17 Mocs3 Rad9b Pus3
Zfand1 Usp13 Prss23 Myh3 Lrguk Fndc3b Zc3h18 Adamts13 Ccdc73 Ccdc182 Icam5 Cysltr2 Nup50 Slc15a2 Pola1 Il34 Sdcbp2 Erlin2 Spin4 Zfp608 Trdn Fbxl18 Tmem212 Kif2b Lrrc30
Ttc24 Col8a2 Ube2w Aif1l Brpf3 Tex28 Arb2a Hsf5 Cmtm7 Bhlha15 Acss3 Socs6 Adad1 Eaf2 Rasl11b Tekt5 Txndc12 Rab39a Sun5 Pfkfb1 Zfp629 C1ORF53 Insm1 Il17rd Hat1
ZNF839 Rilp Sertad2 Srsf11 ZNF705A Adgrg7 Podn Rassf9 Chst3 Gstk1 CYP4A22 Brix1 Tmem202 Foxo1 C15ORF48 Trim31 Adam21 Pinx1 Vmo1 Seh1l Slc38a11 Drc5 Ace2 Cyrib OR1S1
Rccd1 Dpep1 ZNF286A Clca1 Scmh1 Trim50 Zswim3 Atp4b C3ORF38 Cfap100 Adam18 Apoa1 Slc44a4 Zfp638 Nalcn Alpk1 C1ORF123 Kcns2 Lta Tmt1b Pck2 Guca2b Mos Acsm3 Asxl3
Fam20a Trp73 Tnni2 Sult2b1 Ninj2 Enam Acadsb Plek Tatdn3 Mob3c Ska1 SERHL2 Xrn1 Crtc1 Uggt2 Catsperb Fgf6 Glipr2 OR11A1 Gtf2h1 Fbp1 Cldn18 Adi1 Tnfaip8l2 Cyp39a1
Sgce Zbtb8a C20ORF24 Rdh5 Hoxc5 Ctsw Chtf8 Ttll3 Htra4 Lca5l Spty2d1 Larp4b Zbtb8b Jrk Ribc1 Mak16 Crygb Tal2 Adamts14 Mab21l3 Ankdd1b Pheta2 Rgr Nhsl1 Fgl2
C1ORF111 Ebp Tex101 Bnc1 Rab7b Pros1 Rpl27 Zfand5 Ror1 Nup43 Cuzd1 Med9 Cd93 Zpld1 Gata6 Fbln5 Tmco6 Rag1 Hpd Mier2 Scube2 Furin Espnl Trpa1 Cox7a1
Serpina10 Ccn5 Orc4 Prmt6 Pop1 Nanp Rptn Alg9 Chmp6 Fbxl20 Rgs9bp Cse1l C4ORF47 Rab19 Maml3 Ebna1bp2 Phkg1 Ldb2 Actn2 Manbal Gmeb2 C2 C2ORF80 Xpa Naaa
Sdr9c7 Lyrm2 Ripor3 Serpinc1 Tigd2 Lpar4 Plch2 Atp23 Nufip2 Asb10 Rbp3 Mutyh Blvrb Serinc4 Cdca7 Apoa2 Col6a6 Ecm2

Gene set: Anterior tegmental nucleus
